Set: triphosphates
Species: Homo sapiens
Database: Harmonizome dataset GeneRIF Biological Term Annotations
Set type: biological term
Association: gene-biological term associations from literature-supported statements describing functions of genes
Measurement: association by literature curation

Genes (10):
- POLB (DNA polymerase beta)
- P2RY12 (purinergic receptor P2Y12)
- ATR (ATR checkpoint kinase)
- RPA1 (replication protein A1)
- ENTPD1 (ectonucleoside triphosphate diphosphohydrolase 1)
- PITPNM1 (phosphatidylinositol transfer protein membrane associated 1)
- ENTPD2 (ectonucleoside triphosphate diphosphohydrolase 2)
- TP53 (tumor protein p53)
- CHEK1 (checkpoint kinase 1)
- SAMHD1 (SAM and HD domain containing deoxynucleoside triphosphate triphosphohydrolase 1)
